WAY-272432
Homo sapiens, Probes & Drugs

Targets (5):
- AMPC: biochemical pActivity 5.85
- RORC (RAR related orphan receptor C): biochemical pActivity 4.9
- HPGD (15-hydroxyprostaglandin dehydrogenase): biochemical pActivity 4.55
- MAPT (microtubule associated protein tau): biochemical pActivity 4.65
- RECQL (RecQ like helicase): biochemical pActivity 5.5
